# SEF1 (Sef1p)

Organism: Saccharomyces cerevisiae
Source: TFLink, small- and large-scale evidence

Targets (232):
RPL16A, SRP72, LEE1, RPS14A, ARP9, YIP3, MIM1, OXA1, UTP15, DBP6, RIM101, YMR1, LYS21, VTC1, MRH4, RPS8A, VPS55, RPS11A, KRE33, YOP1, MIP1, LOS1, TRX2, YCK1, FRS1,
SRP68, RPL17A, IDH1, COP1, WSC3, LIP1, AIM19, CWP2, MTR4, ACO1, ASP3-1, HXT2, BFR1, URA2, CKA1, ERG8, NTF2, MSS116, APL6, AST1, NOC3, MCM2, EMC6, MUK1, BOL3,
SVL3, COG5, VPS68, RPS10B, RPS23B, RIM1, ISU1, SEC63, SNU13, DIS3, ATG33, ZPR1, SUP45, GCD10, CUE1, GRS1, RRB1, FLO11, RAD23, HSP82, YPP1, BCH1, ASP3-4, KAR2, CFT1,
CCW12, GMC2, ERB1, DCP2, ACC1, RPL14B, OAF3, RPS22B, RIB4, YMD8, RPS29B, RPS1B, YME2, MSH3, MGR2, RPL20A, RPL12A, SEC21, LCL2, CDC50, SWI1, TOP2, KIN2, GCR1, VMA11,
UTP4, CDC5, ARG4, YET1, GCD1, UTP13, MMS22, TIM50, CNA1, UMP1, VPS24, RPL12B, NAN1, ZDS1, HMF1, RPP1A, BRO1, AGC1, POC4, RPL40A, RPS6A, ASP3-3, AEP1, RPB11, NTO1,
DPS1, ISW2, CCT4, FAA4, TLG2, BSC1, ERO1, VAC17, YET3, GCD11, EFR3, TRM2, CDC14, SSY1, EKI1, HSC82, REH1, PHS1, MCM5, NDE1, RRP6, MET14, FOL3, MSG5, TRX1,
AQR1, SIT1, TOA2, TSA1, SNA3, HST1, APM3, APC4, ASP3-2, RPL11A, HRR25, IMP2', PHM6, NUP133, ENP1, RPP1B, IMP2, SEC10, RTT10, YME1, RPS28B, IPI3, ORC2, TRM44, MSN2,
HIS7, SPL2, HYR1, WHI2, FET4, TRE1, NDJ1, TOM7, ACB1, RDL1, MDM38, SPT20, CET1, NOG1, CUE4, TVP18, FOL1, AMD1, MAK3, SML1, GCV3, RKM1, SUM1, NCL1, NAM7,
OCT1, GRX5, FRE1, RPL30, COA1, TRE2, EMC5, TEA1, ERV2, ATG41, TIF34, ATF1, PKH3, CBP3, NAB3, TFS1, TAH18, NIP1, MDM30, INM2, PRT1, FET3, YDJ1, HRP1, GAA1,
AVL9, YTM1, GYL1, RPS15, EFM2, SPT5, ERG28
